Organism: Saccharomyces cerevisiae S288C
Source: Alliance of Genome Resources disease annotations
Evidence codes: IEA electronic annotation; ISS sequence or structural similarity

Associated genes (12):
- BNI4 (Bni4p): implicated via orthology, IEA based on PHACTR1 (Hsa)
- CTA1 (catalase A): implicated via orthology, IEA based on CAT (Hsa)
- CTT1 (catalase T): implicated via orthology, IEA based on CAT (Hsa)
- GAT1 (Gat1p): implicated via orthology, IEA based on Gata5 (Mmu)
- GZF3 (Gzf3p): implicated via orthology, IEA based on Gata5 (Mmu)
- IRC24 (sepiapterin reductase family protein IRC24): implicated via orthology, IEA based on HSD11B1 (Hsa)
- KIN28 (TFIIH complex serine/threonine-protein kinase subunit KIN28): implicated, ISS based on GRK4 (Hsa) PMID:28542158
- NRE1 (sepiapterin reductase family protein): implicated via orthology, IEA based on HSD11B1 (Hsa)
- PEP4 (proteinase A): implicated via orthology, IEA based on REN (Hsa)
- PTP1 (tyrosine protein phosphatase PTP1): implicated via orthology, IEA based on PTPN1 (Hsa)
- RGS2 (GTPase-activating protein RGS2): implicated via orthology, IEA based on RGS5 (Hsa)
- STE4 (G protein subunit beta): implicated via orthology, IEA based on GNB3 (Hsa)

Disease: essential hypertension
A hypertension with no known cause. It is the most common type of hypertension.
Identifier: DOID:10825
Synonyms: EHT; idiopathic hypertension; primary hypertension
Parent terms: is a hypertension
